Disease: isolated glycolic aciduria
Species: Mus musculus
Database: Alliance of Genome Resources disease annotations
Description: A carbohydrate metabolic disorder that is characterized by markedly elevated urinary and plasma glycolate without further metabolic disease consequences and that has material basis in homozygous mutation in the HAO1 gene on chromosome 20p12.
Identifier: DOID:0081464
Parent terms: is a carbohydrate metabolic disorder
Evidence codes: IEA electronic annotation

Associated genes (1):
- Hao1 (hydroxyacid oxidase 1, liver): implicated via orthology, IEA based on HAO1 (Hsa)
